# MDM2 (MDM2 proto-oncogene)

Organism: Homo sapiens
Source: TFLink, small-scale evidence

Targets (1):
- DNMT3A (DNA methyltransferase 3 alpha): inferred by curator [TRRUST]; PMID 22733537, 29087512
